GHR (growth hormone receptor)
Homo sapiens, LncTarD

Positively regulated targets (1):
- EGFR-AS1 (EGFR antisense RNA 1): Hepatocellular carcinoma, cell invasion(+);cell proliferation(-); PMID 26271667
